Organism: Homo sapiens
Source: Harmonizome dataset TargetScan Predicted Nonconserved microRNA Targets
Set type: microRNA
Association: target gene-microRNA associations predicted using nonconserved miRNA seed sequences
Measurement: association by computational motif search

Genes (637):
NMT2, PCK1, KIF1A, DZIP1, FAS, SUMF2, IFT80, F2RL2, LMBRD1, GINM1, C1orf74, NR6A1, MOGAT3, EIF4G3, GIN1, KRTAP4-12, FAM171B, MFN1, CACNA2D4, GALK1, RAB38, SCP2, EBF3, NMD3, XKR5,
TSPAN6, MATCAP2, CSF3, DOCK8-AS1, NEDD9, NIT2, KRT6A, KRT6C, SEC14L2, LYZL6, SLC46A3, CD209, BNIP2, ITGA2B, RUNDC3B, VCAN, PLIN5, HYAL4, CNTD1, RIPK3, RFESD, FCGR1A, NRIP3, TRPC5, TGM4,
FAF2, TCHH, KLF17, PRDX2, DGKB, TMEM168, ADCK1, DDB2, RSL1D1, YDJC, BCAS4, EPHA1, TMED2, XKR4, DLGAP1, CLEC4M, HTR3E, MGST2, PYROXD2, TMEM26, NAALADL2, CLLU1, RPL23A, PML, TPRA1,
DAXX, RAB11FIP4, CDK2AP1, HMGN4, PAK5, MTA2, DND1, GAPVD1, SVEP1, FBLN1, PRLR, PPP5D1P, KCNC4, TMEM100, TLR6, MUL1, DBR1, LTBP2, HECTD3, POLA1, CUX2, SLA2, CARINH, DNAJC5G, NTRK3,
UBL7, RPA2, KRT8, DTL, GFI1, SPATA31H1, CUEDC2, WDHD1, ARHGAP31, ZNF829, CPNE6, LMO3, ZNF664, GINS4, S100B, NPR3, DZIP3, PGAM5, KRT73, HS3ST4, UMODL1, ACP3, EXOSC5, CCDC34, PNOC,
TAFA2, FER1L6, SLC30A8, ERAS, DLGAP2, FUBP3, XRCC3, LRRC15, ADCY2, MCCC1, CLEC4G, XBP1, PIP5K1A, PLET1, SIRPB1, CKMT1A, PLAAT4, NOD1, TMEM204, L3MBTL2, PLCL1, PCNT, GASK1B, UNC119, CACNG1,
TSC22D1, PMP22, EDDM3B, FLI1, EXOSC6, DBF4B, IL1RN, DEPDC1, ADIG, LINC02875, RERG, PPP2R1B, CEACAM16, ITSN2, MXRA7, MYBBP1A, ZNF488, MFAP4, TMEM214, FBXL8, RRP7A, DNAJC9, APOBEC3F, DDX17, GNPDA1,
RYR3, APOBEC3C, ATP6V0E1, ERGIC1, KCNS1, CDV3, CHRNA3, CAPNS1, PLPP5, SDR9C7, PCBP4, CA13, EVC, ZNF69, R3HDM1, IDO2, CCDC141, CKMT1B, GOLGA6L1, RHOJ, DENND1B, TBX6, RANBP17, TTC1, SEC16B,
MORN5, ERC1, GFRAL, MAP3K8, PRKAA2, CCDC121, OAF, TMEM234, KRT77, UBXN4, NUTM2G, TAP1, LILRB4, UMPS, TCF21, TSPAN32, SH3BP2, ATP7B, RHCG, LETMD1, NHEJ1, CASP8AP2, C7, LRRC49, PDLIM7,
MIDN, TIMM22, METTL8, POMGNT2, PLOD1, FBF1, MXI1, DNAJC24, KLF6, HABP2, ENOPH1, COQ10A, EBI3, CD274, FHIP1A, ROBO1, CES4A, FGFR3, DAG1, PLAGL2, IGSF9B, SPATA12, GIMAP5, FANCB, OPN1MW,
PLAAT5, SLX4, KIF24, SHE, SPSB1, YPEL4, ESPNL, PRKAG1, ADAM15, MMRN1, ACSS2, GOLGA6L6, TMPRSS6, CALML5, LETM1, ZNF134, SOCS3, CS, ZNF317, DDX55, PNP, SFRP5, TNRC18, GIMAP1-GIMAP5, CCND3,
SLC27A4, CDCA8, TMEM151A, ANXA6, P2RX1, GAL3ST3, LDHAL6A, DIPK2B, DEPTOR, LHX4, PRKCA, RHPN1, ERAL1, MYADM, GPRIN2, NECAP1, SLC6A15, HES5, NUDT11, TTC39B, VIPAS39, EDDM3A, GLT1D1, PCDHB13, BRPF3,
PCYT1B, RXRB, ELMOD3, LMOD1, DCHS2, ZNF251, PHACTR4, LYPLA2, SLCO1A2, TBCD, LRRC20, HYI, ARHGAP30, ZNF418, CERS1, MAP1LC3C, NDRG2, ZER1, C19orf53, TRAK1, AP2B1, CNTNAP5, KCTD15, VDR, ACER3,
SYT15, RPUSD1, LBP, LOC253044, ZNF71, KCTD17, SAMD9L, SLC25A48, PYDC1, SLC35C1, MATCAP1, ZNF177, TRIM55, PCSK7, CYBC1, PAK6, SFR1, KIF3C, TNS1, METTL16, TSPYL5, CLIC6, SPATA31C2, PIRT, PRDM9,
RARRES2, MYSM1, CYP2S1, BBOF1, PRSS38, ZNF559-ZNF177, PARP3, TENM4, CD6, PABPC5, ADPRHL1, DNAJB12, NT5E, LRRC8C, HTT, MCC, SUV39H1, MSRB1, RPS6KA5, CCDC78, JAK3, PPP1R3G, GTPBP1, ZNF3, AACS,
AKNA, UBE3B, IRAK1, ITGAL, SPAG16, THADA, PRELP, GBF1, OTUD5, NCDN, KLF15, UNC13D, LINC02914, HOXA11, RABIF, MAB21L4, NNT, TACC1, GATB, SLC9A5, NIT1, ACAD9, FAAP100, PRAMEF8, MS4A14,
BCL2L15, THEM6, BACH1, PRORP, SPATA31D3, SPATA31D4, PDE4B, PHPT1, TRABD2B, NUMA1, SLC66A3, PDGFRB, SHISA9, ELFN2, SERPINB8, CALHM5, GPRC5B, CDK5R2, KAZN, IQSEC1, NUDT10, AFF3, SNRPD1, TFAP4, RAC1,
SQOR, STXBP6, RIOK3, IFT52, SRD5A2, NTRK2, PHYHIP, SRF, CCDC87, ZNF500, CARHSP1, SPRING1, AKAP6, ZNF277, ADAMTS17, LMLN, ZSCAN22, CD99L2, WNT1, MACF1, TMEM86B, CCSAP, NIPA2, CSTF2T, DCSTAMP,
DDX6, TMBIM6, TAL1, PHKG2, C17orf58, NES, PDPR, DENND3, PELI3, FKBP1A, CFAP97, SGSH, DNAJC5, GCN1, GRB7, SLC22A8, INKA2, SAMD12, KRTAP7-1, ZFP3, FAXDC2, MED13L, POLR2G, PLB1, KLF13,
DDX28, IL18BP, INPP5K, PTPN7, ARSA, PURA, NPAS2, SLC9C2, KMT2B, PRKG2, ASB12, PXDN, TMEM80, ZNF695, TTC5, PCARE, RBPMS2, ZNF324B, ZNF320, AXIN1, CENPN, CPLANE1, IL17C, UBE2D1, UBE2D2,
GAL3ST1, FUT2, WDR17, MLLT10, NEK10, CERS6, CFL2, NDUFA7, TAP2, PACS1, FAM131B, EPCIP, MAP4, HLA-DOA, ZNF619, FEM1A, PLA2G2D, FOCAD, SIDT2, SNX11, MOB3A, TBC1D24, RAD18, TTBK1, DMTN,
LDLR, LRRN4CL, AK9, ULK2, MFHAS1, KLF3, MAPK10, NENF, CDH15, MSANTD1, ANXA2, MRPS11, DDX21, OAS2, KCNIP3, CXXC1, SNRNP27, ANKS6, TESMIN, CLDN6, SYNPO2L, HAUS6, WLS, LRRC59, SREBF2,
SWT1, RBM19, EOLA2, ZNF546, AMMECR1L, EOLA1, VAX1, MRPS21, KCND2, PHF20L1, MRPL33, E2F6, PRDM7, HMGA1, MCCC2, FMO2, QRICH1, KDM2A, PIP5K1C, MTUS1, MESP2, NCSTN, GLP1R, OLFML1, MARS2,
PDP2, DUSP7, IL21R, TMT1B, SALL2, SFRP4, TYRO3, GLS, SNX18, IL1R1, ZNF764, UBE2H, CA3, DBNDD2, ASPRV1, AGT, GFPT2, SP7, MKLN1, ZNF185, GLIS2, LGALS8, BET1L, SLIT1, COX20,
RASSF2, KCNE5, TMPRSS11D, C1orf21, TMEM41A, SLC35E2B, CLDN18, SPPL2B, SLC6A5, DCP1A, PLEKHA1, CLCN7, CIDEB, PUDP, HAPLN3, MOSPD3, TTYH2, NGFR, COL11A1, SMYD5, IMPDH1, MACO1, GYPC, RTL8B, ARHGAP32,
PAX5, CAPZB, SLC35E2A, BAAT, DPF2, CNST, TMPRSS4, POLE3, RETSAT, HS2ST1, RAP2B, FLJ45513

Gene list: hsa-miR-3612
Link: http://www.targetscan.org/cgi-bin/targetscan/vert_70/targetscan.cgi?mirg=hsa-miR-3612
